Organism: Homo sapiens
Source: Rat Genome Database disease ontology annotations
Evidence codes: IAGP association of genotype and phenotype

Genes annotated directly (1):
- KRT1 (keratin 1): IAGP from OMIM; IAGP from ClinVar PMID:10053007

Disease: Annular Epidermolytic Ichthyosis 2
A disease characterized by erythema and blistering of skin at birth that improves without scarring, as well as palmoplantar keratoderma. Caused by heterozygous mutation in the keratin-1 gene KRT1.
Identifier: DOID:9006935
Synonyms: AEI2
Parent terms: is a Annular Epidermolytic Ichthyosis
